Organism: Danio rerio
Source: Alliance of Genome Resources disease annotations
Evidence codes: IEA electronic annotation

Associated genes (2):
- fhl1b (four and a half LIM domains 1b): implicated via orthology, IEA based on FHL1 (Hsa)
- fhl1a (four and a half LIM domains 1a): implicated via orthology, IEA based on FHL1 (Hsa)

Disease: reducing body myopathy 1B
A myopathy that is characterized by by the presence of intracytoplasmic inclusion bodies strongly stained by menadione-linked alpha-glycerophosphate dehydrogenase in the absence of substrate, alpha-glycerophosphate, with late childhood or adult onset, and that has material basis in mutation in the FHL1 gene on chromosome Xq26.
Identifier: DOID:0080687
Synonyms: RBMX1B; REDUCING BODY MYOPATHY, X-LINKED 1B, WITH LATE CHILDHOOD OR ADULT ONSET; reducing body myopathy, X-linked, childhood-onset
Parent terms: is a X-linked monogenic disease; is a Reducing Body Myopathies
